Disease: T-cell acute lymphoblastic leukemia
Species: Rattus norvegicus
Database: Alliance of Genome Resources disease annotations
Description: An acute lymphoblastic leukemia that is characterized by too many T-cell lymphoblasts found in the bone marrow and blood.
Identifier: DOID:5603
Synonyms: acute T-cell leukemia; acute T-cell leukemias; acute T-lymphocytic leukemia; acute T-lymphocytic leukemias; Early T cell progenitor acute lymphoblastic leukemia; MYB-RELATED CONDITION
Parent terms: is a T-cell non-Hodgkin lymphoma; is a acute lymphoblastic leukemia
Child terms with annotated genes: adult T-cell leukemia/lymphoma (16); T-cell prolymphocytic leukemia (1); T-cell adult acute lymphocytic leukemia (2)
Evidence codes: IEA electronic annotation

Associated genes (26):
- Akr1c1 (aldo-keto reductase family 1, member C1): implicated via orthology, IEA based on AKR1C3 (Hsa)
- Akr1c12l1 (aldo-keto reductase family 1, member C12-like 1): implicated via orthology, IEA based on AKR1C3 (Hsa)
- Akr1c13 (aldo-keto reductase family 1, member C13): implicated via orthology, IEA based on AKR1C3 (Hsa)
- Akr1c14 (aldo-keto reductase family 1, member C14): implicated via orthology, IEA based on AKR1C3 (Hsa)
- Akr1c19 (aldo-keto reductase family 1, member C19): implicated via orthology, IEA based on AKR1C3 (Hsa)
- Akr1c3 (aldo-keto reductase family 1, member C3): implicated via orthology, IEA based on AKR1C3 (Hsa)
- Akr1c3l1 (aldo-keto reductase family 1 member C3-like 1): implicated via orthology, IEA based on AKR1C3 (Hsa)
- Card11 (caspase recruitment domain family, member 11): marker via orthology, IEA based on CARD11 (Hsa)
- Cdkn2a (cyclin-dependent kinase inhibitor 2A): implicated via orthology, IEA based on CDKN2A (Hsa)
- Cdkn2b (cyclin-dependent kinase inhibitor 2B): implicated via orthology, IEA based on CDKN2A (Hsa)
- Cxcr4 (C-X-C motif chemokine receptor 4): implicated via orthology, IEA based on CXCR4 (Hsa)
- Dnmt3a (DNA methyltransferase 3 alpha): implicated via orthology, IEA based on DNMT3A (Hsa)
- Hmga1 (high mobility group AT-hook 1): implicated via orthology, IEA based on Hmga1 (Mmu)
- Jak1 (Janus kinase 1): implicated via orthology, IEA based on JAK1 (Hsa)
- Jak3 (Janus kinase 3): implicated via orthology, IEA based on JAK3 (Hsa)
- Lyl1 (LYL1, basic helix-loop-helix family member): implicated via orthology, IEA based on LYL1 (Hsa)
- Nbn (nibrin): implicated via orthology, IEA based on Nbn (Mmu)
- Nup98 (nucleoporin 98 and 96 precursor): implicated via orthology, IEA based on NUP98 (Hsa)
- Pdgfra (platelet derived growth factor receptor alpha): implicated via orthology, IEA based on PDGFRA (Hsa)
- Phf6 (PHD finger protein 6): implicated via orthology, IEA based on phf6 (Dre)
- Rpl10 (ribosomal protein L10): implicated via orthology, IEA based on RPL10 (Sce)
- Rpl10-ps14 (ribosomal protein L10, pseudogene 14): implicated via orthology, IEA based on RPL10 (Sce)
- Rpl10l (ribosomal protein L10 like): implicated via orthology, IEA based on RPL10 (Sce)
- Rpl11 (ribosomal protein L11): implicated via orthology, IEA based on RPL11 (Hsa)
- Rpl5 (ribosomal protein L5): implicated via orthology, IEA based on RPL5 (Hsa)
- Tcl1a (Tcl1 family Akt coactivator A): marker via orthology, IEA based on TCL1A (Hsa)

Further genes annotated to more specific terms (17):
Il5, Cd274, Cd80, Il6, Cntn2, Cd68, Cd86, Myb, Notch1, Fas, Tal2, Tp53, Cd163, Zeb2, Foxp3, Il10, Tlx1
